Organism: Saccharomyces cerevisiae S288C
Source: Gene Ontology annotations
Aspect: biological process
Evidence codes: IBA biological aspect of ancestor

Genes annotated directly (1):
- URA6 (bifunctional uridylate/adenylate kinase): involved in, IBA

GO term: CDP biosynthetic process
The chemical reactions and pathways resulting in the formation of CDP, cytidine (5'-)diphosphate.
Identifier: GO:0046705
Synonyms: CDP anabolism; CDP biosynthesis; CDP formation; CDP synthesis
Parent terms: is a pyrimidine ribonucleoside diphosphate biosynthetic process; is a pyrimidine ribonucleotide biosynthetic process; is a CDP metabolic process
